Organism: Homo sapiens
Source: Harmonizome dataset GO Biological Process Annotations 2023
Set type: biological process
Association: gene-biological process associations from curated gene annotations
Measurement: association by literature curation

Genes (36):
ADRA1D, ANK2, ASB3, ATP1B1, ATP2A2, BMP10, CALM1, CALM2, CALM3, CAV3, CHGA, GJA5, HCN4, KCNQ1, NKX2-5, NOS1, NPPA, P2RX4, PDE4B, PDE4D, PIK3CG, PLN, PRKACA, RGS2, RNF207,
RYR2, SCN10A, SCN5A, SLC8A1, SLC9A1, SMAD7, SRI, STC1, TNNI3, TNNI3K, ZC3H12A

Gene set: regulation of cardiac muscle contraction
Any process that modulates the frequency, rate or extent of cardiac muscle contraction. (Gene Ontology, GO_0055117)
Link: http://amigo.geneontology.org/amigo/term/GO_0055117
